microRNA set: basement membrane organization
Species: Mus musculus
Database: miEAA, miRPathDB GO Biological process mature

microRNAs (1):
- mmu-miR-1949
